Relations of Homo sapiens SH3RF2 in curated interaction databases, through Pathway Commons

SH3RF2 interacts with AKAP8L (IntAct/BioGRID) [PMID 32296183]; AMOTL2 (IntAct/BioGRID) [PMID 25416956, 31515488, 32296183]; APP (BioGRID) [PMID 21832049]; ATXN7L2 (BioGRID) [PMID 32296183]; BAG4 (IntAct/BioGRID) [PMID 32296183]; BANP (IntAct/BioGRID) [PMID 25416956, 31515488]; CBY2 (IntAct/BioGRID) [PMID 25416956]; CCDC102B (IntAct/BioGRID) [PMID 32296183]; CCDC50 (BioGRID) [PMID 24130170]; CENPJ (IntAct/BioGRID) [PMID 28514442]; CUL4A (IntAct/BioGRID) [PMID 21145461]; CYSRT1 (IntAct/BioGRID) [PMID 32296183]; DDX1 (BioGRID) [PMID 24130170]; DDX6 (BioGRID) [PMID 24130170]; DNTTIP1 (BioGRID) [PMID 24130170]; ECHS1 (BioGRID) [PMID 28878358]; EFS (IntAct/BioGRID) [PMID 32296183]; EIF4A1 (BioGRID) [PMID 24130170]; ENG (IntAct) [PMID 31540324]; FASLG (IntAct/BioGRID) [PMID 19807924]; FTL (BioGRID) [PMID 33961781]; G3BP1 (BioGRID) [PMID 24130170]; GOLGA2 (IntAct/BioGRID) [PMID 25416956, 31515488, 32296183]; HOMEZ (IntAct/BioGRID) [PMID 25416956, 32296183]; HSP90AA1 (BioGRID) [PMID 22939624].
SH3RF2 interacts with HSP90AB1 (IntAct) [PMID 22939624]; KARS1 (BioGRID) [PMID 24130170]; LMNA (BioGRID) [PMID 24623722]; LSM12 (BioGRID) [PMID 24130170]; LZTS2 (IntAct/BioGRID) [PMID 25416956]; MTUS2 (IntAct/BioGRID) [PMID 25416956, 31515488, 32296183]; NEK6 (IntAct/BioGRID) [PMID 32296183]; NSMAF (BioGRID) [PMID 24130170]; NUFIP2 (BioGRID) [PMID 24130170]; PAK4 (BioGRID) [PMID 24130170]; PCMT1 (BioGRID) [PMID 24130170]; PPP1CA (IntAct/BioGRID) [PMID 19389623, 19945436, 22321011]; PPP1CC (IntAct/BioGRID) [PMID 21382349, 23080069]; RAC1 (BioGRID) [PMID 22128169]; RAD23A (BioGRID) [PMID 24130170]; RBPMS (IntAct/BioGRID) [PMID 25416956, 31515488]; SH3RF1 (BioGRID) [PMID 22128169]; SIAH1 (BioGRID) [PMID 33961781]; U2AF2 (BioGRID) [PMID 24130170]; UBE2N (IntAct/BioGRID) [PMID 19690564]; VPS37C (IntAct/BioGRID) [PMID 32296183]; ZNRD2 (BioGRID) [PMID 33961781]; ZYG11B (BioGRID) [PMID 33961781].